# hemophagocytosis

Organism: Mus musculus
Source: Mouse Genome Informatics, Mammalian Phenotype annotations of single-gene genotypes

a pathologic process of engulfment of erythrocytes, leukocytes, platelets, and their precursors by histiocytes, either in the bone marrow or in other parts of the reticuloendothelial system; it is a nonspecific phenotypic feature observed in several conditions including hemolytic anemia, malignant disease, infections, and hemophagocytic syndrome (also known as hemophagocytic lymphohistiocytosis, a rare hyperinflammatory syndrome caused by severe hypercytokinemia due to a highly stimulated but ineffective immune process)

Genes whose perturbation gives this phenotype (2):
- Tbp (TATA box binding protein): Tbp<tm1.1Ees>/Tbp<tm1.1Ees> PMID:12150996
- Unc13d (unc-13 homolog D): Unc13d<Jinx>/Unc13d<Jinx> PMID:17420270

Identifier: MP:0031070
Synonyms: haemophagocytosis
Parent terms: is a abnormal macrophage physiology
